# SLC25A25

Organism: Homo sapiens
Source: miEAA, NPInter mature

microRNAs (34):
- hsa-miR-557
- hsa-miR-181a-3p
- hsa-miR-143-3p
- hsa-miR-181d-5p
- hsa-miR-508-3p
- hsa-miR-27b-3p
- hsa-miR-96-3p
- hsa-miR-514a-3p
- hsa-miR-124-3p
- hsa-miR-500a-3p
- hsa-miR-33b-3p
- hsa-miR-507
- hsa-miR-5195-3p
- hsa-miR-4770
- hsa-miR-1271-5p
- hsa-miR-450b-3p
- hsa-miR-33a-3p
- hsa-miR-647
- hsa-miR-145-3p
- hsa-miR-410-3p
- hsa-miR-1206
- hsa-miR-3165
- hsa-miR-519c-3p
- hsa-miR-181c-3p
- hsa-miR-1256
- hsa-miR-3140-3p
- hsa-miR-519b-3p
- hsa-miR-129-2-3p
- hsa-miR-181b-5p
- hsa-miR-4262
- hsa-miR-519a-3p
- hsa-miR-3119
- hsa-miR-6088
- hsa-miR-27a-3p
